Organism: Mus musculus
Source: Enrichr library ENCODE Histone Modifications 2015
Set type: genes marked by a histone modification in a cell type, from ChIP-seq
Resource: http://genome.ucsc.edu/ENCODE/downloads.html

Genes (235):
DEAR1, 9430069I07Rik, Rad1, Cd68, Ppia, Xbp1, Particl, Plk2, Eif3d, Snord33, Snord83b, Mir145a, Vim, Zbtb11, Ddx5, Prr14, Zfp622, Cct2, Hspa5, Smndc1, Ftl1, Rpl9, Atp5f1b, Tlcd1, Snora31,
Rpl7, Pcdhgc5, Tlcd2, Gm12191, Sub1, Mir22hg, Snord66, Ankrd1, Snord82, B3galt4, Rpl6, Snhg1, Ccar1, Mir143, Baz2a, Snora74a, E330033B04Rik, Snord1a, Rps12, Rpl8, Prkar1a, Psmb7, Isg20l2, Snord69, Rps11,
Rpl13a, Slc25a3, Dync1li2, Nop56, Erlec1, Mir5121, Snora19, Mir22, 4931431B13Rik, Snord100, Snord19, Snord45c, Lgals1, Rpl27, Snord42b, Rpl34-ps1, Rsrp1, Snord34, Snord72, Zbtb37, Actb, Rpl37, Snord43, Aco2, Sp1,
Snord32a, Chmp2a, Mrpl13, Zyx, Rpl30, Rps6, Pcbp2, Ddb1, Hapstr1, Tuba1a, Hnrnph1, Psmc1, Gnl3, Hspa9, Snora2b, Gm4285, Rpl35, Fn1, Nucleolin, Dapk3, Mir3064, Stbd1, Rps18, Slc3a2, Rps27rt,
Pbrm1, 1110038B12Rik, Eif4a1, Snora75, Mir3068, 4930579G18Rik, Chac1, Snord45b, Snord95, Adipor1, Matr3, Znfx1, Sqle, Rpl34, Mettl25b, Mir21a, Styx, Phf5a, Srsf2, Tubb5, Hnrnpa1, Vdac2, Slc38a2, Snord52, Rps27,
Apol7d, Syf2, Eno1, Gadd45a, Srsf5, Mir5114, Hsp90ab1, Nup214, Nars1, Tpt1, Snord35a, Snord4a, Uqcrq, Scrib, Snord49a, Snora28, Snord91a, Eif4g2, Gm3219, Snord57, Snora81, Gm5643, Ube2frt, Snora21, Snai2,
Cfl2, Snord58b, Spmap1, Rpl17, Gas5, Cntf, Slc25a17, H3f3b, Mirlet7b, Rabggtb, Mir1898, Lias, Rnf167, Cct6a, Mfsd11, Rmi1, Mir677, Eif4a2, Zfas1, 2410006H16Rik, Snord96a, Rpl4, Polg2, Snord2, Snora34,
E230016M11Rik, Scd2, Amn1, Lrrc66, Rps13, Asb3, Pnrc2, Snord37, Cox20, Alg10, Snord12, Eif5, Snord35b, Psph, Snord65, Chrnd, Snord111, Eif1, Snord22, Gm10052, Snora33, Mcts2, Trib3, Brix1, Atf4,
Snord11, Snord110, Atp6v1h, Gm20337, Ireb2, Ddx17, Rpl23, Rpl3, Snapc5, Ddit3, Snord1b, Aars1, Tuba1b, Zwilch, Rpl15, Slc25a11, Snord42a, Mirlet7c-2, Eno1b, Cbx5, Mtbp, Snord47, Rps15a, Snhg15, Mir7-1,
Hnrnpa2b1, Tug1, Cggbp1, Tars1, Snord16a, Snord49b, Hnrnpu, Atp5mc3, Rack1, Cox6a2

Gene list: H3K36me3 myocyte mm9
